Organism: Homo sapiens
Source: DisGeNET, curated associations
Class: Sign or Symptom

Associated genes (7):
- GRIN1 (glutamate ionotropic receptor NMDA type subunit 1): score 0.41; GENOMICS_ENGLAND; 1 papers
- CP (ceruloplasmin): score 0.31; CTD; 1 papers
- DRD2 (dopamine receptor D2): score 0.30; CTD; 1 papers
- HTR2A (5-hydroxytryptamine receptor 2A): score 0.30; CTD; 1 papers
- OPRM1 (opioid receptor mu 1): score 0.30; CTD; 1 papers
- PDYN (prodynorphin): score 0.30; CTD; 1 papers
- PPP1R1B (protein phosphatase 1 regulatory inhibitor subunit 1B): score 0.30; CTD; 1 papers

Disease: Involuntary Movements
UMLS: C0427086
